Tfap2c (transcription factor AP-2, gamma) (part 8 of 8)
Mus musculus, UniBind robust binding sites

Method: ChIP-seq peaks with a well-placed motif match, within 1000 bases of a transcription start site; from most of the collection's experiments

Genes with a site, most supported first, continued:
ENSMUSG00000109598, Ptpre, 5830432E09Rik, Mki67, ENSMUSG00000109898, ENSMUSG00000110078, Mgmt, Gm45280, Gm45278, Gm45397, Tcerg1l, Gm9358, Gm45668, Jakmip3, Gm45613, Stk32c, Lrrc27, Gm45328, ENSMUSG00000110115, Inpp5a, Cfap46, Adgra1, Kndc1, Utf1, Gm16201,
Mir202, ENSMUSG00000085354, Mir7686, Spef1l, Zfp511, Tubgcp2, Caly, Echs1, Sprn, Or6f2, Or6b13, Scart2, Gm6376, ENSMUSG00000110092, Syce1, Zfp941, Urah, Cimap1a, Gm45785, Gm15542, Nlrp6, Pgghg, Ifitm5, Ifitm2, Gm45717,
ENSMUSG00000110355, B4galnt4, Ano9, Rnh1, Gm22019, Hras, Lrrc56, Mir210, Phrf1, Irf7, Drd4, Tmem80, Deaf1, Gm25725, Taldo1, Rplp2, Cracr2b, Polr2l, Chid1, Mir7063, Muc2, Tollip, Brsk2, Mir3104, ENSMUSG00000109592,
Krtap5-26, Krtap5-23, Krtap5-25, Krtap5-22, Gm4553, Krtap5-2, ENSMUSG00000066101, Krtap5-3, Krtap5-21, Gm19094, Krtap5-5, Krtap5-24, Gm47762, ENSMUSG00000090455, Krtap5-20, ENSMUSG00000089731, Krtap5-1, Krtap5-4, ENSMUSG00000083812, Ifitm10, Tnnt3, Prr33, Mrpl23, Mir675, ENSMUSG00000098816,
ENSMUSG00000099143, H19, Gm33148, Igf2, Igf2os, Gm49394, Gm7290, Th, Ascl2, Tssc4, Gm38321, ENSMUSG00000098857, Kcnq1ot1, ENSMUSG00000101360, Gm44732, Cdkn1c, Slc67a1, Phlda2, Cars1, ENSMUSG00000086828, Tnfrsf23, Osbpl5, Mrgpre, Mir3105, Shank2,
Cttn, Gm14376, ENSMUSG00000073778, Ano1, Gm44930, ENSMUSG00000103394, Fgf3, Fgf4, Fgf15, ENSMUSG00000096999, Tpcn2, Insr, Pex11g, Zfp358, Mcoln1, Pnpla6, Camsap3, Pcp2, Fcer2a, Rprl3, Gm7389, ENSMUSG00000074482, Evi5l, ENSMUSG00000086805, Prr36,
Lrrc8e, Snapc2, Ctxn1, Timm44, ENSMUSG00000087876, Cers4, Zfp958, ENSMUSG00000109489, ENSMUSG00000109448, ENSMUSG00000109462, Shcbp1, Gpi-ps, ENSMUSG00000108941, Efnb2, ENSMUSG00000040467, Arglu1, Mir7654, Gm18393, Gm44515, ENSMUSG00000109162, Nalf1, ENSMUSG00000105098, ENSMUSG00000095279, Lig4, Abhd13,
Tnfsf13b, Myo16, Gm45045, Gm32540, 3930402G23Rik, Irs2, ENSMUSG00000085573, Rab20, ENSMUSG00000096957, Cars2, Gm45592, Spaca7b, Gm15875, Tex29, Gm29175, ENSMUSG00000089234, ENSMUSG00000047935, Gm45560, ENSMUSG00000092656, Sox1, Gm33326, Tubgcp3, 4931415C17Rik, Gm15348, Atp11a,
Gm15350, Mcf2l, Gm15353, ENSMUSG00000086770, Mir9768, F7, F10, Cul4a, Pcid2, Lamp1, Gm45410, Atp4b, Grk1, Tmem255b, Gas6, 1700029H14Rik, Rasa3, Cfap97d2, Gm7669, Cdc16, Upf3a, Coprs, Tdrp, Erich1, ENSMUSG00000074461,
Dlgap2, Cln8, Kbtbd11, Gm37844, BB014433, Csmd1, Gm25665, ENSMUSG00000090334, Angpt2, Gm22551, Xkr5, ENSMUSG00000083218, ENSMUSG00000098476, Gm20786, Gm21769, 2610005L07Rik, ENSMUSG00000093800, Defa-ps11, Defb2, Atp7b, Alg11, Nek5, Thsd1, Mrps31, Polb,
Ikbkb, Ap3m2, ENSMUSG00000054822, Gm24735, Ank1, Mir486, Mir3107, Gpat4, ENSMUSG00000103925, Sfrp1, Zmat4, Tcim, Adam18, Gm45528, Adam3, Adam5, ENSMUSG00000088736, Adam32, Htra4, Mir8108, 5430421F17Rik, Gm39147, Gm45237, Gm10689, Gm45238,
Fgfr1, Gm16159, Ash2l, Pomk, Thap1, ENSMUSG00000087981, Gm45580, ENSMUSG00000110351, Gm45584, Gm45647, 2310008N11Rik, ENSMUSG00000109603, Brf2, Gm45267, Adrb3, Gm45571, Unc5d, Dusp26, Tti2, Snord13, Gm5117, LOC139432820, ENSMUSG00000109750, Gtf2e2, ENSMUSG00000049476,
Gm26978, Rbpms, Dctn6, Leprotl1, Saraf, Tnks, ENSMUSG00000054247, ENSMUSG00000110130, Ppp1r3b, Gm45469, Mfhas1, Gm16793, Lrp13, Rps12-ps24, Gm38414, Trmt9b, AI429214, ENSMUSG00000081316, Sgcz, ENSMUSG00000110236, Gm45398, Fgf20, Micu3, Mir7666, Vps37a,
Cnot7, Slc7a2, Pdgfrl, B430010I23Rik, Gm16192, Pcm1, Asah1, Frg1, Adam34, Fat1, ENSMUSG00000110409, ENSMUSG00000097491, Mtnr1a, Cyp4v3, Fam149a, Tlr3, Gm45542, ENSMUSG00000077499, ENSMUSG00000105754, Sorbs2, Pdlim3, Ufsp2, Cfap96, Lrp2bp, Cfap97,
Slc25a4, Actg-ps1, ENSMUSG00000092897, Helt, Gm39168, Acsl1, Cenpu, Irf2, Gm16675, Enpp6, Rwdd4a, Trappc11, Gm8623, E030037K01Rik, Gm31786, Cldn22, Tenm3, ENSMUSG00000100706, ENSMUSG00000110246, ENSMUSG00000109897, Aga, Neil3, Vegfc, Spcs3, Wdr17,
Hpgd, Gm24375, Fbxo8, Cep44, Hand2, Hand2os1, ENSMUSG00000109697, Hdnr, Sap30, BC030500, Galntl6, ENSMUSG00000110381, 4930470O06Rik, Aadat, Mfap3l, ENSMUSG00000109930, Gm45651, Gm23329, Hpf1, Clcn3, ENSMUSG00000045746, Nek1, Sh3rf1, Gm7432, Cbr4,
Ddx60, Gm45418, Gm7561, Spock3, ENSMUSG00000109999, ENSMUSG00000109818, Sgo2b, Tll1, Cpe, Tmem192, Gm45242, Gm45249, Marchf1, Tma16, Tktl2, Npy5r, Gm25275, Gm7639, Gm10660, Gm22018, Psd3, Sh2d4a, Ints10, Lpl, Lzts1,
Zfp930, ENSMUSG00000110538, Zfp781a, ENSMUSG00000110514, Gm10033, Gm25661, ENSMUSG00000111594, Zfp868, Zfp964, Zfp866, Gm20422, Atp13a1, Pbx4, Sugp1, Mau2, Tm6sf2, Hapln4, Mir7066, Ncan, Nr2c2ap, ENSMUSG00000079033, Tmem161a, Homer3, ENSMUSG00000087408, ENSMUSG00000109523,
Crtc1, Kxd1, Fkbp8, Gdf15, Lsm4, Gm3336, Pde4c, Rab3a, Mpv17l2, Kcnn1, Ccdc124, Slc5a5, Rpl18a, Gm10654, ENSMUSG00000101854, Gm35256, ENSMUSG00000098594, Aprt-ps, Babam1, Ankle1, Abhd8, Dda1, Gtpbp3, Plvap, Ccdc194,
Mvb12a, Pgls, Unc13a, B3gnt3, Fcho1, Zfp709, Zfp882, Zfp617, Zfp961, Cyp4f18, Or1ab2, ENSMUSG00000088460, Gm26586, Rab8a, Gm16091, Eps15l1, Gm45779, Cherp, ENSMUSG00000110446, Med26, Smim7, Tmem38a, Nwd1, ENSMUSG00000093276, ENSMUSG00000079011,
Hmgxb4, Mcm5, Rasd2, ENSMUSG00000110543, ENSMUSG00000099012, Gm24838, Prmt9, Tmem184c, Ednra, 1700092C02Rik, Ttc29, Pou4f2, Slc10a7, Rbmxl1, Gm2253, Zfp827, Smad1, ENSMUSG00000094594, Hhip, ENSMUSG00000082491, Frem3, Smarca5, ENSMUSG00000109584, ENSMUSG00000094615, Inpp4b,
Gm25267, Il15, Noazfp, Rnf150, Tbc1d9, ENSMUSG00000074228, Ucp1, Mgat4d, Clgn, Gm5910, Ndufb7, ENSMUSG00000110580, Ddx39a, Mir1668, Adgre5, Asf1b, Gm10644, Prkaca, 1700067K01Rik, Mir8111, Palm3, Il27ra, Rln3, Dcaf15, Brme1,
Cc2d1a, Gm37352, Mir27a, Mir24-2, Mir23a, Gm26532, Mir3074-2, D8Ertd738e, Mri1, Yju2b, Cacna1a, ENSMUSG00000086067, Ier2, G430095P16Rik, Dand5, Gadd45gip1, Rad23a, Calr, Farsa, Mir7069, Syce2, Gcdh, ENSMUSG00000092826, Mast1, Rtbdn,
Prdx2, Thsd8, Junb, Hook2, Best2, Tnpo2, Fbxw9, A230103J11Rik, Wdr83, Wdr83os, Man2b1, Vps35, Orc6, Mylk3, 4921524J17Rik, 1700051O22Rik, ENSMUSG00000090043, Abcc12, ENSMUSG00000106513, Siah1a, ENSMUSG00000074178, Rps13-ps1, Cbln1, Gm2694, ENSMUSG00000098086,
Gm2716, Heatr3, ENSMUSG00000055968, Mir7071, Tent4b, Brd7, Nkd1, Mir8110, Tox3, Chd9, Gm22428, Rbl2, Rpgrip1l, Fto, Gm45292, Gm45290, ENSMUSG00000090778, ENSMUSG00000110216, Irx3, ENSMUSG00000046413, Irx5, Irx6, Mmp2, Capns2, Slc6a2,
Gm45909, Gm30132, Gnao1, Amfr, Nudt21, Ogfod1, Bbs2, Mt4, Mt3, Mt1, Nup93, ENSMUSG00000110710, Gm15889, ENSMUSG00000094257, Nlrc5, ENSMUSG00000097194, Arl2bp, Ciapin1, Coq9, Polr2c, Ccdc102a, Adgrg1, Katnb1, Gm31224, Gm45812,
Gm31036, Cngb1, Csnk2a2, Cfap263, Prss54, Gins3, Ndrg4, Setd6, Cnot1, 4930513N10Rik, Got2, ENSMUSG00000077272, Cdh8, A330008L17Rik, Impdh2-ps, Cdh11, Cdh5, Gm29682, Gm10631, Cmtm2a, Gm45711, Cmtm1, Cmtm2b, ENSMUSG00000078953, Cmtm4,
Terb1, Nae1, Ca7, Gm45843, Cdh16, Rrad, Gm33023, Ciao2b, ENSMUSG00000023737, ENSMUSG00000069925, Gm8798, Ces2f, Gm45724, Phaf1, B3gnt9, Tradd, Fbxl8, Nol3, E2f4, Elmo3, Tmem208, Fbxl9, Plekhg4, Kctd19, Lrrc36,
Tppp3, Zdhhc1, Hsd11b2, Atp6v0d1, ENSMUSG00000104168, ENSMUSG00000110686, ENSMUSG00000080021, Carmil2, Pard6a, Acd, Enkd1, 4933405L10Rik, Gfod2, Tsnaxip1, Ranbp10, Thap11, Nutf2, ENSMUSG00000110586, Edc4, Nrn1l, Pskh1, Lcat, Mir7074, Dpep3, Dpep2,
Dus2, Ddx28, Nfatc3, Esrp2, 1810019D21Rik, Pla2g15, Slc7a6os, Prmt7, Cdh3, ENSMUSG00000060019, Tango6, Has3, ENSMUSG00000083734, Pdf, Cog8, Nip7, Tmed6, Cyb5b, Nfat5, Nqo1, Nob1, Wwp2, ENSMUSG00000110508, Gm38318, ENSMUSG00000110528,
Dhodh, Ap1g1, Marveld3, Gm45888, 8030455M16Rik, Zfp612, Tle7, Calb2, Cmtr2, Vac14, ENSMUSG00000090039, Il34, ENSMUSG00000085068, Cog4, Sf3b3, Fcsk, Ddx19a, Aars1, ENSMUSG00000092671, Exosc6, Clec18a, Pdpr, ENSMUSG00000084808, ENSMUSG00000076382, Glg1,
Mlkl, Fa2h, Gm24793, Mir1957b, Wdr59, Ldhd, Zfp1, Mir7076, Tmem170, Tmem231, Gabarapl2, Adat1, Kars1, Terf2ip, ENSMUSG00000110435, Cntnap4, Gm26994, Mon1b, Adamts18, Nudt7, Vat1l, Wwox, ENSMUSG00000089723, ENSMUSG00000110592, Maf,
Cdyl2, ENSMUSG00000074072, Cmc2, Cenpn, Atmin, 1700030J22Rik, ENSMUSG00000085688, Plcg2, Sdr42e1, Hsd17b2, Gm45776, ENSMUSG00000110494, Cdh13, Gm45720, ENSMUSG00000087707, Adad2, Wfdc1, Atp2c2, Gm45747, Meak7, Crispld2, Gm15684, Zdhhc7, A130014A01Rik, 6430548M08Rik,
Gm26971, 1700016A09Rik, Mir7687, ENSMUSG00000097702, Clmb, Gm26537, Cox4i1, Emc8, Gm27021, ENSMUSG00000104484, Gm18709, Foxf1, ENSMUSG00000098560, Mthfsd, Foxc2, Foxl1, Gm37609, ENSMUSG00000097783, 1700018B08Rik, Gm27045, Fbxo31, Map1lc3b, Jph3, ENSMUSG00000097812, ENSMUSG00000098109,
Ca5a, Mir7237, Zfp469, Trhr2, Il17c, Cyba, ENSMUSG00000110656, Rnf166, Ctu2, Trappc2l, Galns, Cbfa2t3, ENSMUSG00000110523, Acsf3, Gm39271, Gm45893, ENSMUSG00000095762, Cdh15, Ankrd11, Spg7, Rpl13, ENSMUSG00000064450, Cpne7, Sult5a1, Gm4316,
ENSMUSG00000069862, Cdk10, Spata2l, ENSMUSG00000097637, Vps9d1, Zfp276, Fanca, Spire2, Tubb3, Def8, Dbndd1, ENSMUSG00000088632, ENSMUSG00000094956, ENSMUSG00000095410, ENSMUSG00000096037, ENSMUSG00000094541, ENSMUSG00000095376, ENSMUSG00000095749, ENSMUSG00000094270, Rhou, 6030466F02Rik, 4732419C18Rik, Gm45866, Abcb10, Capn9,
Fam89a, Gm9172, Trim67, ENSMUSG00000090118, Fsaf1, Gnpat, Sprtn, Exoc8, Tsnax, Disc1, Sipa1l2, 4930567H12Rik, Map10, Ntpcr, Pcnx2, A730098A19Rik, Map3k21, Kcnk1, Coa6, Tarbp1, Gm45805, Gm31718, Gm26397, Tomm20, Rbm34,
ENSMUSG00000110492, ENSMUSG00000088710, Nrp1, Mir1903, Gm45746, Itgb1, Gm32856, Gm11168, Gm10717, Gm10715, 4930433N12Rik, Gm31138, Gucy1a2, Kbtbd3, Aasdhppt, Gria4, ENSMUSG00000110644, Gm48640, Gm9662, Pdgfd, Mir5618, Birc3, Cfap300, 1700128F08Rik, Trpc6,
Pgr, Cntn5, ENSMUSG00000109590, ENSMUSG00000110734, Ccdc82, Maml2, Gm17571, Gm47089, ENSMUSG00000093092, Gm47535, Gm47557, 1700019J19Rik, Gm47318, Piwil4, 1700012B09Rik, Mre11a, Ankrd49, ENSMUSG00000059658, Gm16302, Gpr83, Izumo1r, Vstm5, Med17, Cep295, ENSMUSG00000111823,
Smco4, Deup1, Slc36a4, Gm48711, Mtnr1b, Fat3, ENSMUSG00000111405, ENSMUSG00000105805, ENSMUSG00000111743, Chordc1, Gm19178, ENSMUSG00000074501, Zfp558, Gm7769, Zfp560, ENSMUSG00000110910, Zfp26, Zfp426, Zfp266, Zfp846, Fbxl12os, Gm48069, Rdh8, Shfl, Ppan,
Gm24067, Gm23008, Eif3g, Icam1, Icam5, Mir1900, Gm47079, Gm26592, Zglp1, Raver1, ENSMUSG00000086016, ENSMUSG00000111497, Cdc37, ENSMUSG00000097439, Keap1, Atg4d, Ap1m2, Gm39302, Ilf3, ENSMUSG00000110915, Qtrt1, Gm16853, Dnm2, Mir199a-1, Tmed1,
AB124611, Yipf2, Timm29, ENSMUSG00000099192, ENSMUSG00000097155, Spc24, Mir7083, Dock6, Rab3d, Plppr2, Swsap1, Epor, Rgl3, Prkcsh, Odad3, Elavl3, Ecsit, Cnn1, Elof1, ENSMUSG00000111856, Acp5, Pigyl, Zfp872, Zfp809, Zfp599,
Gm39307, ENSMUSG00000094627, Matcap2, Gm16165, Gm16164, Npsr1, Dpy19l2, Gm48255, E130101E03Rik, Eepd1, Gm30313, B3gat1, Glb1l2, Vps26b, Ncapd3, Gm48796, Jam3, Gm48801, Igsf9b, Spata19, Opcml, Ntm, Snx19, ENSMUSG00000111109, Gm47717,
Adamts15, Zbtb44, ENSMUSG00000111673, St14, Nfrkb, Tmem45b, Barx2, Arhgap32, Kcnj5, Fli1, Ets1, Kirrel3, St3gal4, 4930581F22Rik, Dcps, ENSMUSG00000110774, Tirap, Srpra, Foxred1, ENSMUSG00000066771, 4933422A05Rik, Cdon, Ddx25, ENSMUSG00000086984, Gm48407,
Gm27218, Chek1, Stt3a, Gm26787, Ei24, Fez1, Pknox2, Gm48717, Gm10177, Slc37a2, Gm48081, Ccdc15, Robo4, Robo3, Esam, Vsig2, Nrgn, Siae, Spa17, Panx3, Gm47100, ENSMUSG00000101963, Zfp202, ENSMUSG00000087047, Gm48114,
ENSMUSG00000097205, ENSMUSG00000110992, Clmp, ENSMUSG00000111189, ENSMUSG00000064791, Gm48565, Bsx, Jhy, Ubash3b, Gm48710, Mir100hg, ENSMUSG00000111462, ENSMUSG00000111726, Sc5d, ENSMUSG00000096114, Tbcel, ENSMUSG00000093745, Grik4, ENSMUSG00000111133, Arhgef12, Tlcd5, Pou2f3, Oaf, Trim29, ENSMUSG00000110808,
A030010E16Rik, Gm30373, ENSMUSG00000111283, Thy1, Mfrp, C1qtnf5, Gm20444, Rnf26, Gm26737, Gm49380, Mcam, ENSMUSG00000097617, Nlrx1, Abcg4, C2cd2l, H2ax, Vps11, Hyou1, ENSMUSG00000111088, Slc37a4, Rps25, Trappc4, Foxr1, Upk2, Gm47204,
Cxcr5, Gm47232, Ddx6, Gm30671, Treh, BC049987, Phldb1, Arcn1, Ift46, Ube4a, Mpzl2, Mpzl3, Gm48840, Jaml, Scn4b, Il10ra, Tmprss13, Fxyd6, Dscaml1, Bace1, Gm16536, Gm49338, Gm48529, Tagln, Apoa1,
Apoc3, Apoa4, Gm47528, ENSMUSG00000074373, Zpr1, Bud13, 2900052N01Rik, ENSMUSG00000111669, Gm31816, Rexo2, Gm5617, Rbm7, Zbtb16, Htr3a, Htr3b, Zw10, ENSMUSG00000105991, Drd2, Ankk1, Ttc12, Gm11149, Ncam1, Plet1, Plet1os, Pts,
Gm47077, Bco2, Il18, Tex12, Pih1d2, Nkapd1, Dixdc1, 2310030G06Rik, Alg9, Ppp2r1b, Layn, Mir34b, Mir34c, Pou2af1, 2010007H06Rik, Pou2af3, Arhgap20, Arhgap20os, Fdx1, AI593442, Gm1715, Ddx10, Exph5, Npat, Atm,
Acat1, Cul5, Gm16124, Rab39a, Slc35f2, Gm16380, Elmod1, Gm48346, Tnfaip8l3, Gldn, Dmxl2, Sh2d7, Cib2, Idh3a, Acsbg1, ENSMUSG00000110867, Dnaja4, Mir5710, Skic8, Crabp1, Ireb2, Hykk, Chrna5, Chrna3, Chrnb4,
Fbxo22, Nrg4, Tmem266, Etfa, Gm5917, ENSMUSG00000110989, Hmg20a, Peak1, Gm47175, Lingo1, Cspg4, Cimap1c, Snx33, Snupn, Man2c1, Man2c1os, Neil1, Commd4, Gm5121, Ppcdc, Scamp5, ENSMUSG00000074280, ENSMUSG00000111380, ENSMUSG00000111414, Fam219b,
ENSMUSG00000097445, Scamp2, Cplx3, Csk, Cyp1a2, Cyp1a1, Edc3, Clk3, Ubl7, ENSMUSG00000097604, Ccdc33, Gm16131, Stra6, Islr, Mir6385, Pml, Loxl1, Insyn1, Nptn, Rec114, Hcn4, Bbs4, Gm33180, Parp6, Nr2e3,
Gm47676, Gm22099, Thsd4, Gm49334, 9230112J17Rik, Larp6, Gm5122, ENSMUSG00000111147, ENSMUSG00000111180, ENSMUSG00000111169, 4933433G08Rik, I730028E13Rik, Tle3, ENSMUSG00000074256, Gm34424, Rplp1, Paqr5, Glce, Mir5133, ENSMUSG00000111232, Spesp1, Anp32a, Coro2b, Itga11, Gm7653,
Gm10653, ENSMUSG00000094201, Map2k5, Aagab, Iqch, Smad3, ENSMUSG00000110768, Gm36033, Rpl4, Zwilch, Snapc5, Megf11, Rab11a, Dennd4a, Gm24347, Hacd3, Gm47350, Igdcc3, ENSMUSG00000095738, ENSMUSG00000095892, Parp16, Cilp, Clpx, Pdcd7, Rasl12,
Mtfmt, Spg21, Gm17749, Pif1, Oaz2, Zfp609, Trip4, Pclaf, Csnk1g1, Snx1, Dapk2, Herc1, Fbxl22, Ca12, ENSMUSG00000059237, Rps27l, Gm47047, Gm47110, M5C1000I18Rik, C2cd4b, C2cd4a, Vps13c, Gm47169, Rora, ENSMUSG00000086648,
ENSMUSG00000111621, B230323A14Rik, Gtf2a2, Fam81a, Gm24257, Myo1e, Ccnb2, Rnf111, Sltm, Mindy2, Gm10642, ENSMUSG00000096160, ENSMUSG00000111631, Myzap, Gm6018, Tcf12, Zfp280d, Gm27253, Gm19353, Mns1, Rfx7, 4930509E16Rik, Gm37955, Prtg, Gm44503,
Dnaaf4, Pigb, Pigbos1, Gm20509, Khdc3, Rsl24d1, Gm38215, Gm5745, Gm27211, Unc13c, Wdr72, Gm24141, Gm22315, Gm16551, Gm20649, Onecut1, Myo5c, Gnb5, ENSMUSG00000111348, Bcl2l10, ENSMUSG00000111545, Leo1, Tmod2, Lysmd2, Scg3,
Gm47723, ENSMUSG00000105435, Hmgcll1, Gm26903, Hcrtr2, Sack1b, ENSMUSG00000103794, Klhl31, Gm47789, ENSMUSG00000111580, Gm23609, Fbxo9, Cilk1, ENSMUSG00000065037, C920006O11Rik, Gsta4, Gm3126, Dppa5a, Ooep, Ddx43, ENSMUSG00000090724, ENSMUSG00000087052, Cgas, Mto1, Gm17324,
Eef1a1, Gm47430, Slc17a5, Cd109, ENSMUSG00000110856, Cox7a2, ENSMUSG00000111827, Senp6, Htr1b, Mei4, ENSMUSG00000102882, Hmgn3, Gm29054, Lca5, Gm37307, ENSMUSG00000111820, Elovl4, Ttk, Bckdhb, Gm36278, 4930554C24Rik, Gm8228, Gm48834, Ibtk, ENSMUSG00000103715,
Gm22830, Gm18766, Tpbg, ENSMUSG00000056031, Ube3d, Rwdd2a, Pgm3, Me1, A330041J22Rik, Prss35, Ripply2, Cyb5r4, Mrap2, Cep162, Gm37374, Gm28231, ENSMUSG00000100337, Gm47620, Gm20537, Snhg5, Zfp949, 9430037G07Rik, Gm10634, Mthfsl, 9330159M07Rik,
Gm26611, Mthfs, Minar1, Tmed3, Ankrd34c, Rasgrf1, Ctsh, Tbc1d2b, ENSMUSG00000102406, Zic1, Zic4, Gm37477, Plscr1, Gm15493, Plscr4, Gm25417, ENSMUSG00000101357, Gm5370, ENSMUSG00000111019, Gm16262, Mir7656, Chst2, Gm37805, Gm19193, Paqr9,
Pcolce2, Gm16127, Gk5, ENSMUSG00000056418, ENSMUSG00000101615, Zbtb38, C430002N11Rik, Gm8520, Spsb4, Clstn2, Nmnat3, Copb2, ENSMUSG00000051074, Mrps22, Prr23a1, Prr23a2, Prr23a3, Prr23a4, Gm28266, Gm1123, Cep70, Gm38327, Gm47199, Armc8, Dbr1,
Cldn18, Gm23949, Sox14, ENSMUSG00000099631, ENSMUSG00000111258, ENSMUSG00000101287, Nck1, Slc35g2, ENSMUSG00000100563, Gm24338, Gm5161, ENSMUSG00000057710, Gm29388, Ephb1, Ky, Gm29143, Gm36958, Ryk, Rab6b, Srprb, Trf, Topbp1, 5830418P13Rik, Gm47328, Bfsp2,
ENSMUSG00000085168, Gm29154, Nphp3, Gm33054, Uba5, Acad11, Mir2136, Cpne4, Mrpl3, ENSMUSG00000099373, Atp2c1, Pik3r4, Col6a6, Col6a5, Gm47575, Gm29208, ENSMUSG00000086296, Glyctk, Mirlet7g, Poc1a, Rpl29, Rrp9, ENSMUSG00000118396, Iqcf6, Tex264,
Rad54l2, Manf, ENSMUSG00000090207, AA543401, Cish, Gm17040, Cacna2d2, Nprl2, Cyb561d2, ENSMUSG00000102300, Tusc2, Ifrd2, Gm16343, ENSMUSG00000102324, Slc38a3, Sema3f, Rbm5, Mon1a, Mst1r, Camkv, Gm37974, Uba7, ENSMUSG00000088955, 4921523L03Rik, Ip6k1,
4930535L15Rik, Gmppb, Rnf123, ENSMUSG00000103658, Bsn, Gm37230, Gm37247, Gm37401, Usp4, Rps2-ps11, 1700102P08Rik, Lamb2, Usp19, Qars1, Mir425, Wdr6, Gm49209, P4htm, Prkar2a, Gm23034, Nckipsd, Slc26a6, Pfkfb4, Gm38004, ENSMUSG00000025646,
Plxnb1, Nme6, ENSMUSG00000070282, Camp, Cdc25a, Cspg5, Mir6236, Gm42775, Elp6, Gm42638, Scap, Ptpn23, Nradd, Gm35715, Myl3, Prss42, Prss44, Prss43, Prss45, Prss46, Prss50, Cripto, Gm10030, Ccrl2, Gm26409,
Lrrfip2, Mlh1, Epm2aip1, Trank1, Dclk3, Stac, 4930545L08Rik, Arpp21, ENSMUSG00000089718, Pdcd6ip, Gm47950, Susd5, 4930520O04Rik, Cnot10, Cmtm8, Osbpl10, Gm27002, Gm5921, ENSMUSG00000094630, Gm16142, Gm48038, Rbms3, Gm17396, ENSMUSG00000097240, Zcwpw2,
Azi2, Eomes, Gm33460, Mir26a-1, Dlec1, Acaa1b, ENSMUSG00000111197, Myd88, Acaa1a, Gm47320, Exog, 4930516B21Rik, Cx3cr1, Ccr8, Rpsa, Gm24044, ENSMUSG00000111028, Gm37111, Myrip, ENSMUSG00000111816, Entpd3, Rpl14, 5830454E08Rik, Gm39456, Gm18101,
Gm47069, Ctnnb1, ENSMUSG00000084706, Ulk4, ENSMUSG00000110863, Trak1, Cck, Sec22c, Ss18l2, Nktr, Klhl40, Gm47108, Hhatl, ENSMUSG00000092042, Ccdc13, Higd1a, ENSMUSG00000111079, Ackr2, 1700048O20Rik, Gm49343, Gask1a, Pomgnt2, ENSMUSG00000111873, ENSMUSG00000111605, Gm26797,
Gm47128, Gm47129, 9530059O14Rik, Gm47134, Mir138-1, Gm47135, Topaz1, Tcaim, Zfp445, ENSMUSG00000097322, Zfp660, Zfp105, ENSMUSG00000111163, 1110059G10Rik, Kif15, Cdcp1, Lars2, Limd1, Sacm1l, Ccr9, Slc6a20a, Gm17200, Fyco1, ENSMUSG00000110834, 2010315B03Rik,
Ppp2r3d, Mycs, Ezhip, Gm26618, Nudt10, Shroom4, Dgkk, Ccnb3, ENSMUSG00000084150, Flicr, Ppp1r3f, Foxp3, Ccdc22, Gm36995, Syp, Prickle3, Gm14703, Magix, ENSMUSG00000081083, Gpkow, Praf2, Tfe3, Gripap1, Otud5, Pim2,
Slc35a2, Pqbp1, Timm17b, Pcsk1n, ENSMUSG00000068243, Suv39h1, Gm6787, Rbm3, Rbm3os, Tbc1d25, Ebp, Porcn, B630019K06Rik, Fthl17b, Gm9431, ENSMUSG00000083123, Fthl17-ps3, Lancl3, Xk, ENSMUSG00000083670, Dynlt3, ENSMUSG00000081898, Srpx, Rpgr, Tspan7,
ENSMUSG00000068200, Mid1ip1, Bcor, Atp6ap2, Mpc1l, 1810030O07Rik, Med14, Gm14634, AA414768, ENSMUSG00000065813, Nyx, Cask, ENSMUSG00000083288, Maoa, Maob, Efhc2, Fundc1, Kdm6a, ENSMUSG00000065068, Dipk2b, Gm14636, ENSMUSG00000084186, Slc9a7, Rp2, ENSMUSG00000084137,
Ndufb11, Rbm10, Uba1, Cdk16, Araf, Timp1, Syn1, Elk1, Uxt, A230072C01Rik, Zfp182, Gm1848, Gm5124, Klhl13, Gm14523, Wdr44, Btbd35f25, Gm15281, Dock11, ENSMUSG00000118439, Il13ra1, Zcchc12, Gm6023, Gm14560, Lonrf3,
Akap17b, Slc25a5, Steep1, Ube2a, Nkrf, Septin6, Sowahd, Rpl39, Nkap, Ndufa1, Rnf113a1, Rhox2f, Rhox2-ps, Rhox13, ENSMUSG00000080942, Zbtb33, Tmem255a, Atp1b4, Lamp2, Cul4b, C1galt1c1, Gm6024, Gria3, Thoc2, Gm5135,
Xiap, Gm14615, Stag2, Tex13d, Gm23705, Dcaf12l2, Dcaf12l1, Gm14608, Smarca1, Ocrl, Apln, Xpnpep2, Zdhhc9, Utp14a, Bcorl1, Elf4, Aifm1, Rab33a, Zfp280c, Slc25a14, Rbmx2, Enox2, Arhgap36, Igsf1, ENSMUSG00000083399,
Or5bh3, ENSMUSG00000082660, Stk26, Frmd7, Rap2c, Mbnl3, Gm5388, ENSMUSG00000093266, Hs6st2, Usp26, Gpc4, Gpc3, ENSMUSG00000086173, Gm7851, Ccdc160, Rps2-ps13, Phf6, Mir351, Mir503hg, ENSMUSG00000087365, Pabir2, Gm14585, Mospd1, Rtl8c, AW822252,
1700013H16Rik, Atf1-ps, ENSMUSG00000081119, ENSMUSG00000086711, 1600025M17Rik, Zfp449, Smim10l2a, Gm2155, Ints6l, Slc9a6, Fhl1, Map7d3, Htatsf1, Rbmx, Tm9sf5, Gpr101, ENSMUSG00000081896, Zic3, ENSMUSG00000105997, Fgf13, ENSMUSG00000105367, F9, ENSMUSG00000046993, Mcf2, Atp11c,
Gm7073, Hapstr2, ENSMUSG00000081729, Sox3, ENSMUSG00000087565, ENSMUSG00000083543, Ldoc1, ENSMUSG00000082467, Slitrk4, Slitrk2, Gm6783, Gm5638, Styx-ps, Gm6812, Aff2, Gm14705, Ids, Eola1, ENSMUSG00000081199, Tmem185a, ENSMUSG00000083406, Mamld1, Mtm1, Mtmr1, Hmgb3,
Gpr50, Gm14723, Vma21, Pasd1, Gabre, Gabrq, Cetn2, Nsdhl, Zfp185, ENSMUSG00000109025, Pnma3, Xlr4b, F8a, Pwwp4-ps, Zfp92, Gm26726, Trex2, Haus7, Bgn, Atp2b3, Pnck, Slc6a8, Plxnb3, Srpk3, Idh3g,
Ssr4, Gm14817, Pdzd4, L1cam, Avpr2, Arhgap4, Naa10, ENSMUSG00000080829, Irak1, Mir718, Mir5132, Mecp2, ENSMUSG00000081118, Tktl1, Flna, Emd, ENSMUSG00000081375, Tafazzin, Dnase1l1, Atp6ap1, Gdi1, Plxna3, Lage3, ENSMUSG00000015290, Slc10a3,
Ikbkg, Fam3a, G6pdx, ENSMUSG00000082910, Gm8617, ENSMUSG00000081832, Gab3, Dkc1, ENSMUSG00000080254, Gm15378, F8, Fundc2, Mtcp1, Brcc3, Cmc4, ENSMUSG00000048709, ENSMUSG00000086573, Rab39b, Gm25421, ENSMUSG00000081996, Dxz4, Pls3, ENSMUSG00000084202, ENSMUSG00000081358, Prkx,
Prrg1, Gm8761, Gm8770, Cfap47, Mageb16, Tmem47, Actr3-ps, Tsga8, Dmd, Tab3, Gm14767, Gk, Gm6964, Nr0b1, Gm5759, Gm14788, ENSMUSG00000083926, Gm14785, ENSMUSG00000084269, Arx, Gm14780, Pola1, Pdk3, ENSMUSG00000082728, AU015836,
ENSMUSG00000080995, Eif2s3x, Gm14826, Fam90a1b, Apoo, ENSMUSG00000105544, Maged1, Gspt2, ENSMUSG00000082776, Rpl13-ps5, Gm371, Spin4, Arhgef9, Amer1, Las1l, Msn, Gpr165, Pgr15l, Ar, Gm14811, Ophn1, Stard8, Efnb1, Gm14809, ENSMUSG00000073051,
Gm14808, Pja1, Nalf2, Eda, Gm14828, Otud6a, P2ry4, Pdzd11, Kif4, Gdpd2, Dlg3, Tex11, LOC118568451, Slc7a3, Foxo4, Nlgn3, Gjb1, Zmym3, Nono, Gm6184, Taf1, ENSMUSG00000082729, ENSMUSG00000084197, Cxcr3, Gm4779,
8030474K03Rik, Nhsl2, Rtl5, Pin4, Ercc6l, ENSMUSG00000084142, Rps4x, Fam236d, ENSMUSG00000080845, ENSMUSG00000080774, Gm6206, Nap1l2, Gm9050, Cdx4, Chic1, Tsix, Jpx, ENSMUSG00000099189, ENSMUSG00000082383, Gm14860, ENSMUSG00000081004, Ftx, ENSMUSG00000099126, Zcchc13, Gm6222,
Slc16a2, Rlim, Gm22266, Mir672, Nexmif, ENSMUSG00000083327, Abcb7, Uprt, Zdhhc15, Magee2, Gm22090, Gm9673, Pbdc1, Magee1, ENSMUSG00000082245, ENSMUSG00000084376, Fgf16, Atrx, Magt1, Atp7a, ENSMUSG00000081081, Pgk1, Taf9b, Fndc3c1, Itm2a,
Tbx22, Chmp1b2, Tent5d, ENSMUSG00000082354, 2810403D21Rik, Brwd3, 5730416F02Rik, Hmgn5, Sh3bgrl, Pou3f4, Rps6ka6, Gm6418, Zfp711, Pof1b, Dach2, Gm5942, Gm14916, ENSMUSG00000084324, Pabpc5, Pcdh11x, Gm5648, Nap1l3, Cldn34c1, Diaph2, Gm7781,
Gm4994, Pcdh19, Tspan6, Sytl4, Cstf2, Mir3112, Trmt2b, Taf7l, ENSMUSG00000070641, Timm8a1, Rpl36a, ENSMUSG00000085226, Armcx4, B230119M05Rik, Armcx6, Armcx3, Mir7093, Armcx2, Gm7222, Nxf2, Zmat1, 3632454L22Rik, Tceal6, Tmsb15a, Gprasp1,
Armcx5, Gprasp2, Bhlhb9, Bex4, Bex1, Tceal9, Bex3, Tceal3, Morf4l2, BC065397, Gm15009, Rab9b, ENSMUSG00000081295, Zcchc18, Slc25a53, Fam199x, Gm8019, ENSMUSG00000084086, Gm15040, ENSMUSG00000081349, ENSMUSG00000082955, Il1rapl2, Nrk, Pwwp3b, Trap1a,
Radx, ENSMUSG00000084645, Tbc1d8b, Ripply1, Morc4, ENSMUSG00000081761, ENSMUSG00000086441, Frmpd3, Tsc22d3, Mid2, ENSMUSG00000083646, Col4a6, Col4a5, Irs4, ENSMUSG00000086426, Gm15294, Nxt2, Kcne5, Acsl4, Gm4995, ENSMUSG00000081568, Ammecr1, Gm4760, Chrdl1, Pak3,
Trpc5, Rtl4, Lhfpl1, Amot, Htr2c, Mir3552, Lrch2, Gm15102, Gm5946, ENSMUSG00000081928, Apex2, Tro, Gm15131, Maged2, Gm27191, Gnl3l, Tsr2, Gm15138, Fam120c, A230072E10Rik, Huwe1, Mir3113, Hsd17b10, Ribc1, Smc1a,
Iqsec2, Kdm5c, Kantr, Tspyl2, Gpr173, 3010001F23Rik, Gpr143, Rpl7a-ps12, Rps7-ps3, Usp51, Mageh1, 9530051G07Rik, Rragb, Gm15153, Klf8, Ubqln2, Cypt3, Spin2c, ENSMUSG00000096247, Sat1, Acot9, Prdx4, Ptchd1, Gm15156, ENSMUSG00000055109,
ENSMUSG00000085711, Sms, ENSMUSG00000082002, Mbtps2, Gm8644, Klhl34, Cnksr2, Rps6ka3, Eif1ax, Map7d2, Bclaf3, Sh3kbp1, Map3k15, Adgrg2, Phka2, Cdkl5, Scml2, ENSMUSG00000080983, ENSMUSG00000108981, Rai2, Gm15202, Nhs, Reps2, Gm8737, Gm15201,
Txlng, Gm15207, Gm16459, Syap1, Gm15209, Gm7199, Rnf138rt1, Ap1s2, Ca5b, Siah1b, Pir, Piga, Gemin8, Gpm6b, Ofd1, Trappc2, Rab9, ENSMUSG00000085880, Egfl6, Tmsb4x, Gm15239, Prps2, Frmpd4, Msl3, Arhgap6,
Hccs, Gm15246, Gm15726, ENSMUSG00000086695, Asmt
